pyrantel pamoate
Homo sapiens, DSigDB

Evidence: PubChem bioassay activity

Targets (4):
- GALK1 (galactokinase 1): Potency 42.1285 uM
- VDR (vitamin D receptor): Potency 35.4813 uM
- MAPT (microtubule associated protein tau): Potency 14.1254 uM
- USP1 (ubiquitin specific peptidase 1): Potency 50.1187 uM
